Organism: Homo sapiens
Source: Probes & Drugs

Targets (4):
- OPRD1 (opioid receptor delta 1): biochemical pActivity 6.23
- OPRL1 (opioid related nociceptin receptor 1): biochemical pActivity 6.58
- OPRM1 (opioid receptor mu 1): biochemical pActivity 7.7
- OPRK1 (opioid receptor kappa 1): biochemical pActivity 5.34

Compound: M3IBu6S
